Organism: Homo sapiens
Source: Harmonizome dataset DGIdb Drug Targets 2026
Set type: drug
Association: protein-drug associations by data aggregation and curation
Measurement: association by data aggregation

Genes (8):
ADRA1B ADRA1D ADRA1A CYP2C9 MAPT TP53 CYP2C19 CYP2D6

Set: NIGULDIPINE
A diarylmethane that has formula C36H39N3O6. (Chemical Entities of Biological Interest Ontology, CHEBI_7572)
Link: https://dgidb.org/results?searchType=drug&searchTerms=NIGULDIPINE
